# Fluorouracil Action Pathway

Organism: Mus musculus
Source: SMPDB, Enrichment Map gene sets
Note: members projected from human orthologs

Genes (1):
- Tyms (thymidylate synthase)

Identifier: SMP0000470
